Organism: Mus musculus
Source: miEAA, miRTarBase mature

microRNAs (7):
mmu-miR-17-5p, mmu-miR-23a-3p, mmu-miR-23b-3p, mmu-miR-24-3p, mmu-miR-301b-3p, mmu-miR-3968, mmu-miR-494-3p

microRNA set: Lrch1
